Organism: Homo sapiens
Source: miEAA, miRTarBase mature

microRNAs (16):
hsa-miR-130a-5p, hsa-miR-133a-3p, hsa-miR-133b, hsa-miR-137-3p, hsa-miR-140-3p, hsa-miR-205-3p, hsa-miR-219b-3p, hsa-miR-23a-3p, hsa-miR-23b-3p, hsa-miR-23c, hsa-miR-329-5p, hsa-miR-346, hsa-miR-4257, hsa-miR-489-5p, hsa-miR-6854-3p, hsa-miR-744-5p

microRNA set: CNN2
